Organism: Drosophila melanogaster
Source: FlyEnrichr library GO Biological Process GeneRIF Predicted zscore
Set type: genes predicted for the term from their co-expression with genes already linked to it

Genes (13):
Cep135, Chro, CtBP, egg, FLASH, gro, Ino80, Lam, pins, pnut, smo, tgo, wls

Gene list: cell-cell junction assembly (GO:0007043)
